Organism: Danio rerio
Source: ZFIN single-gene phenotypes, by affected structure or process
Aspect: biological process

Genes whose perturbation gives this phenotype (1):
- itga5 (integrin subunit alpha 5): (disrupted) itga5<tbfe1/tbfe1> ZDB-PUB-090731-16

Further genes annotated to more specific terms (4):
col14a1a, lamb1a, mibp2, pxdn

Phenotype: extracellular matrix assembly
The aggregation, arrangement and bonding together of the extracellular matrix.
Identifier: GO:0085029
Parent terms: is a cellular component assembly; is a extracellular matrix organization
Child terms with annotated genes: basement membrane assembly (4)
